positive regulation of cell fate specification (GO:0042660)
Caenorhabditis elegans, WormEnrichr library GO Biological Process AutoRIF

Set type: genes linked to the term through PubMed papers that mention both

Genes (29):
bed-3 egl-17 elt-2 elt-6 elt-7 end-1 end-3 lag-2 let-60 lin-1 lin-26 lin-39 mec-3 med-1 mes-4 mpk-1 nhr-43 pal-1 pgl-1 pha-4 pop-1 sem-4 skn-1 tbx-38 tbx-9
unc-53 unc-86 zfp-1 ztf-17
